positive regulation of T cell proliferation (GO:0042102)
Danio rerio, FishEnrichr library GO Biological Process 2018

Set type: genes annotated to a Gene Ontology biological process

Genes (10):
- LOC103909728 (uncharacterized LOC103909728)
- hhla2a
- hhla2b
- si:ch211-24o10
- si:ch211-241b2
- il6st (interleukin 6 cytokine family signal transduce)
- blm (BLM RecQ like helicase)
- si:dkey-22i16
- syk (spleen tyrosine kinase)
- si:dkey-15j16
